Organism: Homo sapiens
Source: miEAA, NPInter mature

microRNAs (8):
hsa-miR-485-3p, hsa-miR-490-3p, hsa-miR-6835-3p, hsa-miR-106a-3p, hsa-miR-6884-5p, hsa-miR-338-3p, hsa-miR-3139, hsa-miR-758-3p

microRNA set: RP11-166P13.4
